Gene list: NADP metabolic process (GO:0006739)
Species: Drosophila melanogaster
Database: FlyEnrichr library GO Biological Process GeneRIF Predicted zscore
Set type: genes predicted for the term from their co-expression with genes already linked to it

Genes (85):
Mtpalpha, CG6178, D2hgdh, gzl, Desat1, tsl, mAcon1, CG17919, Gk1, bgm, shf, v, dsb, Rab9, whd, Lip4, PKD, mxt, SPE, Indy, Adh, Pink1, Nha2, cry, wit,
glob1, Cyt-b5, PGRP-LC, ltl, eas, Nurf-38, Tps1, jar, modSP, Idh, Iris, daw, Aldh, Nep4, Efr, Mfe2, Gpdh1, Lpin, Gnmt, Mtpbeta, Shmt, nec, Ncc69, smp-30, Rim2,
Lectin-galC1, AkhR, fon, betaTub97EF, fbl, Men, foxo, ACC, Oda, CrzR, Sap-r, Eno, wat, svp, Lsd-2, HDAC6, Alas, Lsd-1, speck, Spn42Dd, Fmo-2, pug, Pfas, anchor, Egfr,
LpR1, mino, scu, DNaseII, GNBP3, Idgf4, Spn42Da, Fdh, Acsl, Gba1b
